# CTSD

Organism: Homo sapiens
Source: Harmonizome dataset NURSA Protein-Protein Interactions
Set type: interacting protein
Association: protein-protein associations by co-occurrence of proteins in complexes recovered using IP-MS
Measurement: protein complex by immuno-precipitation followed by mass spectrometry

cathepsin D. This gene encodes a lysosomal aspartyl protease composed of a dimer of disulfide-linked heavy and light chains, both produced from a single protein precursor. This proteinase, which is a member of the peptidase C1 family, has a specificity similar to but narrower than that of pepsin A. Transcription of this gene is initiated from several sites, including one which is a start site for an estrogen-regulated transcript. Mutations in this gene are involved in the pathogenesis of several diseases, including breast cancer and possibly Alzheimer disease. [provided by RefSeq, Jul 2008] (NCBI Entrez Gene Database, 1509)

Genes (5):
- NFYA (nuclear transcription factor Y subunit alpha)
- SUB1 (SUB1 regulator of transcription)
- SARS1 (seryl-tRNA synthetase 1)
- FAM124B (family with sequence similarity 124 member B)
- SNRPB (small nuclear ribonucleoprotein polypeptides B and B1)

Link: http://www.ncbi.nlm.nih.gov/gene/1509
